Organism: Homo sapiens
Source: miEAA, miRTarBase mature

microRNAs (23):
hsa-miR-103a-2-5p, hsa-miR-1915-3p, hsa-miR-409-5p, hsa-miR-4318, hsa-miR-4527, hsa-miR-4685-5p, hsa-miR-4693-5p, hsa-miR-4711-3p, hsa-miR-4783-5p, hsa-miR-5008-3p, hsa-miR-513c-5p, hsa-miR-514b-5p, hsa-miR-574-5p, hsa-miR-6503-5p, hsa-miR-658, hsa-miR-6737-3p, hsa-miR-6764-5p, hsa-miR-6837-5p, hsa-miR-6867-5p, hsa-miR-6889-3p, hsa-miR-7157-3p, hsa-miR-892a, hsa-miR-933

microRNA set: FAM163A
